Gene list: lst-1
Species: Caenorhabditis elegans
Database: WormEnrichr library PPI Hubs BioGRID 2018
Set type: interaction partners of the named gene

Genes (24):
- ZK849.1 (PDZ domain-containing protein)
- arrd-13 (Arrestin C-terminal-like domain-containing protein)
- dlg-1 (Disks large homolog 1)
- mpk-1 (Mitogen-activated protein kinase mpk-1)
- Y65B4A.7 (LIM zinc-binding domain-containing protein)
- slfl-5 (Tr-type G domain-containing protein)
- anmt-2 (Nicotinamide N-methyltransferase)
- pha-4 (Defective pharyngeal development protein 4)
- eya-1 (Protein phosphatase eya-1)
- alp-1 (LIM zinc-binding domain-containing protein;PDZ and LIM domain protein Zasp)
- vps-52 (Vacuolar protein sorting-associated protein 52 homolog)
- imb-2 (Importin N-terminal domain-containing protein)
- npp-13 (Nuclear pore protein)
- vab-3 (Paired box protein 6 homolog)
- puf-11 (PUM-HD domain-containing protein)
- lag-1 (Suppressor of hairless protein homolog)
- gldi-10 (AMP-activated protein kinase glycogen-binding domain-containing protein)
- uso-1 (Uso1_p115_head domain-containing protein)
- mrps-17 (Small ribosomal subunit protein uS17m)
- pat-12 (Protein pat-12)
- W03D8.8 (BAAT/acyl-CoA thioester hydrolase protein)
- rpy-1 (43 kDa receptor-associated protein of the synapse homolog)
- rad-54.L (DNA repair and recombination protein RAD54-like)
- vbh-1 (RNA helicase)
